PLRG1
Homo sapiens, Harmonizome dataset Pathway Commons Protein-Protein Interactions

pleiotropic regulator 1. This gene encodes a core component of the cell division cycle 5-like (CDC5L) complex. The CDC5L complex is part of the spliceosome and is required for pre-mRNA splicing. The encoded protein plays a critical role in alternative splice site selection. Alternatively spliced transcript variants encoding multiple isoforms have been observed for this gene. [provided by RefSeq, Jan 2011] (NCBI Entrez Gene Database, 5356)

Link: http://www.ncbi.nlm.nih.gov/gene/5356
Set type: interacting protein
Association: protein-protein associations from low-throughput or high-throughput protein-protein interaction data
Measurement: association by data aggregation

Genes (1451):
AAK1, AAMP, AAR2, ABCF1, ABCF3, ACACA, ACAT1, ACIN1, ACOT9, ACTA2, ACTB, ACTBL2, ACTL6A, ACTR1A, ACTR2, ADNP, AFG2A, AFG2B, AGBL1, AGL, AGO1, AGO2, AHCY, AHCYL1, AHNAK,
AHSA1, AIFM1, AIMP1, AIMP2, AKAP1, AKAP8, ALB, ALDH3A2, ALYREF, AMOT, AMPD1, ANAPC1, ANAPC2, ANAPC7, ANK2, ANKFY1, ANLN, ANXA11, ANXA2, ANXA7, AP1B1, AP3B1, APBB1IP, API5, APP,
AQR, ARAP1, ARCN1, ARF4, ARF5, ARFGEF2, ARFIP1, ARG1, ARGLU1, ARHGEF1, ARHGEF2, ARID1A, ARK2N, ASPH, ATAD3A, ATG16L1, ATG3, ATG4B, ATG7, ATM, ATP1A2, ATP5F1A, ATP5F1B, ATP5F1C, ATP5F1D,
ATP5PB, ATP5PD, ATP6V1G2, ATR, ATRX, AURKA, AURKB, AUTS2, AZGP1, BABAM1, BAG4, BAZ1A, BCAS2, BCKDHA, BCL2L2-PABPN1, BCL7C, BCLAF1, BCR, BID, BLM, BMI1, BMS1, BRD2, BRD4, BRD7,
BRD8, BRIX1, BTAF1, BUB1, BUB1B, BUB3, BYSL, BZW1, BZW2, C18orf32, C19orf53, C1QBP, C8orf33, C9orf78, CA2, CAD, CALR, CAND1, CANX, CAPG, CAPRIN1, CAPZA1, CAPZB, CARD10, CARM1,
CASC3, CAVIN1, CAVIN3, CBR3, CBS, CCAR1, CCDC12, CCDC59, CCDC86, CCDC9, CCNB1, CCNL1, CCNL2, CCNT1, CCT2, CCT3, CCT4, CCT5, CCT6A, CCT7, CCT8, CD2BP2, CDC16, CDC20, CDC23,
CDC27, CDC40, CDC42, CDC5L, CDC73, CDK1, CDK11A, CDK11B, CDK12, CDK2AP1, CDK3, CDK9, CDKN2AIP, CDSN, CELF1, CENPV, CHCHD1, CHD1L, CHD3, CHD4, CHD7, CHD8, CHEK1, CHERP, CHLSN,
CHTOP, CIRBP, CKAP4, CKAP5, CKB, CLASP1, CLINT1, CLP1, CLTC, CLTCL1, CMAS, CNBP, CNN3, CNOT1, CNOT10, CNOT12, CNOT3, CNP, COA6, COIL, COPA, COPB1, COPB2, COPG1, COPG2,
COPS3, COPS5, COPS6, COXFA4, CPNE3, CPSF1, CPSF2, CPSF3, CPSF4, CPSF6, CPSF7, CPT1A, CPVL, CRNKL1, CSDE1, CSE1L, CSK, CSNK2A1, CSNK2A2, CSNK2B, CSTA, CSTB, CSTF2, CSTF3, CTCF,
CTNNA1, CTNNBL1, CTNND1, CTPS1, CTSA, CTTN, CUL1, CUL3, CWC15, CWC22, DAP3, DARS1, DAZAP1, DCAF7, DCTN1, DCTN2, DDB1, DDOST, DDRGK1, DDX1, DDX17, DDX18, DDX19A, DDX19B, DDX21,
DDX23, DDX24, DDX27, DDX28, DDX39A, DDX39B, DDX3X, DDX41, DDX42, DDX46, DDX47, DDX5, DDX50, DDX54, DDX56, DDX6, DEK, DEPDC7, DGAT2L7P, DHCR24, DHX15, DHX16, DHX30, DHX35, DHX36,
DHX38, DHX57, DHX8, DHX9, DIAPH1, DIAPH3, DIDO1, DIMT1, DKC1, DLST, DMAP1, DNAAF4, DNAJA1, DNAJC10, DNAJC13, DNAJC9, DNM1L, DNM2, DOCK1, DOCK2, DOCK5, DOCK8, DOK1, DOK7, DPF2,
DPY30, DRG1, DSG1, DSG4, DSP, DTYMK, DUS3L, DUT, DYNC1H1, DYNC1LI1, DYNC1LI2, EAPP, EBNA1BP2, ECD, ECT2, EDC4, EEF1A1, EEF1A2, EEF1B2, EEF1D, EEF1G, EEF2, EEFSEC, EFCAB14, EFTUD2,
EHD1, EHD4, EHMT1, EIF2AK2, EIF2B4, EIF2D, EIF2S1, EIF2S2, EIF2S3, EIF3A, EIF3B, EIF3C, EIF3D, EIF3E, EIF3F, EIF3G, EIF3H, EIF3I, EIF3J, EIF3K, EIF3L, EIF3M, EIF4A1, EIF4A2, EIF4A3,
EIF4B, EIF4G1, EIF4G2, EIF4H, EIF5A, EIF5B, EIF6, ELAVL1, ELF2, ELP1, EMG1, ENAH, ENO1, ENO2, EPB41L1, EPB41L3, EPPK1, EPRS1, EPS8L2, ERAL1, ERCC1, ERCC6L, ERH, ERI1, ESF1,
ESRP2, ESYT1, ESYT2, ETF1, ETV6, EWSR1, EXOC1, EXOC2, EXOC3, EXOC4, EXOC5, EXOC7, EXOSC1, EXOSC10, EXOSC2, EXOSC3, EXOSC4, EXOSC5, EXOSC6, EXOSC9, FAF1, FAM120A, FANCD2, FANCI, FAR1,
FASN, FASTKD2, FAU, FBL, FBRS, FBRSL1, FECH, FEN1, FERMT1, FGFBP1, FHOD1, FIP1L1, FLCN, FLG2, FMR1, FNIP1, FTO, FTSJ3, FUBP1, FUBP3, FUS, FXR1, FYTTD1, G3BP1, G3BP2,
GABARAP, GABARAPL2, GAPDH, GAR1, GARS1, GATAD2A, GATAD2B, GCN1, GEMIN4, GEMIN5, GEMIN6, GFAP, GLA, GM2A, GMPPA, GMPS, GNA14, GNAS, GNB3, GNL2, GNL3, GOLGB1, GPATCH2, GPATCH4, GPC4,
GPC6, GPI, GPS2, GRB7, GRSF1, GRWD1, GSDME, GSPT1, GSTP1, GTF2I, GTF3C1, GTF3C2, GTF3C3, GTF3C4, GTF3C5, GTPBP1, GTPBP10, GTPBP4, GUCY2F, GULP1, GYG1, GYS1, GYS2, H1-0, H1-1,
H1-10, H1-2, H1-5, H2AC1, H2AC4, H2AC7, H2AZ2, H2BC13, H2BC21, H2BC7, H3-4, H4C6, HACD3, HADHA, HADHB, HAGHL, HARS2, HAT1, HAUS7, HBS1L, HDAC1, HDAC2, HDLBP, HELLS, HERC2,
HEXIM1, HIC2, HIP1R, HIRA, HIRIP3, HLA-B, HLTF, HNRNPA0, HNRNPA1, HNRNPA2B1, HNRNPA3, HNRNPAB, HNRNPC, HNRNPD, HNRNPDL, HNRNPF, HNRNPH1, HNRNPH2, HNRNPH3, HNRNPK, HNRNPL, HNRNPM, HNRNPR, HNRNPU, HNRNPUL1,
HNRNPUL2, HOMER1, HOMER3, HP1BP3, HPRT1, HPSE, HSD17B10, HSD17B4, HSDL2, HSP90AA1, HSP90AA2P, HSP90AB1, HSP90B1, HSPA12A, HSPA1B, HSPA1L, HSPA4, HSPA4L, HSPA5, HSPA6, HSPA7, HSPA8, HSPA9, HSPB1, HSPD1,
HSPE1, HSPH1, HTATSF1, HUWE1, HYOU1, IARS1, IFI16, IGF2BP1, IGF2BP2, IGF2BP3, IK, ILF2, ILF3, ILK, IMP3, IMPDH2, INTS1, INTS12, INTS13, INTS3, INTS6, INTS8, IPO5, IPO7, IPO9,
IQGAP1, IRGQ, ISY1, ITPK1, JUP, KANSL1, KARS1, KBTBD6, KCNH2, KCTD12, KDM1A, KEAP1, KHDRBS1, KHSRP, KIF11, KIF21A, KIF27, KIF2C, KIF4A, KIFBP, KMT2A, KMT2D, KNL1, KPNA1, KPNA2,
KPNA3, KPNB1, KRT1, KRT10, KRT13, KRT14, KRT16, KRT2, KRT24, KRT3, KRT31, KRT33B, KRT35, KRT5, KRT6A, KRT6B, KRT6C, KRT71, KRT75, KRT76, KRT77, KRT78, KRT80, KRT82, KRT85,
KRT9, KTI12, KYAT3, LAMA5, LANCL1, LARP1, LARP4, LARS1, LAS1L, LDLRAP1, LENG9, LGALS3BP, LGMN, LIMS1, LIN28B, LIN7A, LLGL1, LMNA, LMO7, LRPPRC, LRRC1, LRRC15, LRRC40, LRRC47, LRRC59,
LRWD1, LSM14B, LSM2, LSM4, LUC7L, LUC7L2, LUC7L3, LYAR, MACF1, MAD1L1, MAGED2, MAGEE2, MAGOH, MAGOHB, MAGT1, MAP1B, MAP2K2, MAP2K3, MAP2K4, MAP2K7, MAP4, MAP7, MARK2, MARS1, MATR3,
MBD3, MCCC2, MCM3, MCM5, MDC1, MDH2, MDN1, ME2, MED12, MED12L, MED16, MED4, MELK, METTL13, METTL16, MICU1, MICU2, MIF, MLH1, MLKL, MOGS, MORF4L1, MORF4L2, MOV10, MPG,
MPHOSPH10, MPP2, MRE11, MRM1, MRPL11, MRPL12, MRPL15, MRPL18, MRPL22, MRPL40, MRPL41, MRPL48, MRPL9, MRPS12, MRPS14, MRPS15, MRPS16, MRPS17, MRPS18B, MRPS2, MRPS21, MRPS23, MRPS26, MRPS27, MRPS28,
MRPS31, MRPS34, MRPS35, MRPS7, MRPS9, MSH2, MSH6, MTA2, MTA3, MTDH, MTFMT, MTHFD1, MTPN, MTREX, MVP, MYBBP1A, MYH9, MYO15B, NAA38, NACC1, NAP1L1, NAP1L4, NARS1, NAT10, NBN,
NBR1, NCAPD2, NCAPD3, NCAPG, NCAPH, NCBP1, NCDN, NCOA7, NCOR1, NCOR2, NDC80, NEDD4, NEDD8, NEK9, NELFB, NELFCD, NELFE, NF1, NFIC, NFKB1, NFKB2, NIBAN2, NIP7, NIPBL, NIPSNAP1,
NIPSNAP2, NKAP, NKAPD1, NKRF, NOA1, NOC2L, NOC3L, NOC4L, NOLC1, NOM1, NONO, NOP14, NOP16, NOP2, NOP53, NOP56, NOP9, NPM1, NR2C2, NR2F2, NR2F6, NRG1, NRP1, NSD2, NSF,
NSMAF, NSUN2, NSUN4, NSUN5, NUCLEOLIN, NUDC, NUDT1, NUDT16L1, NUDT21, NUF2, NUP107, NUP153, NUP155, NUP210, NUP37, NUP88, NUP93, NXF1, OLA1, ORC2, ORC3, OXSR1, P4HB, PABPC1, PABPC4,
PABPN1, PACS1, PAICS, PAIP2, PAK1, PAK4, PARP1, PARP4, PARVA, PARVB, PAXBP1, PAXIP1, PBRM1, PCBD1, PCBP1, PCBP2, PCF11, PCGF3, PCGF5, PCMT1, PCNT, PDCD6, PDCD6IP, PDHB, PDIA3,
PDIA6, PDLIM7, PDXK, PEBP1, PEG10, PELO, PELP1, PES1, PFKM, PFKP, PFN1, PFN2, PGAM5, PHB1, PHB2, PHF5A, PHGDH, PICALM, PIK3R4, PIP4K2A, PIP4K2B, PIP4K2C, PKM, PKN2, PKP1,
PKP3, PLCD3, PLEC, PLK1, PLOD1, PLOD3, PNN, PNO1, PNPLA6, POFUT2, POGZ, POLD1, POLDIP3, POLE, POLR1A, POLR1C, POLR1G, POLR2A, POLR2B, POLR2C, POLR2E, POLR2I, POLR3A, POLR3C, POLR3D,
POLR3E, POLRMT, POP1, PPA1, PPFIA1, PPIA, PPIE, PPIH, PPIL1, PPM1D, PPP1CA, PPP1CC, PPP1R10, PPP2CA, PPP2R1A, PPP2R1B, PPP2R2B, PPP3CB, PRCC, PRDX1, PRDX2, PRDX3, PRDX4, PRDX6, PRH2,
PRKAA1, PRKAG1, PRKCI, PRKCZ, PRKDC, PRMT1, PRP4K, PRPF19, PRPF3, PRPF31, PRPF38B, PRPF4, PRPF40A, PRPF6, PRPF8, PRPH, PRRC2C, PSMB1, PSMC1, PSMC2, PSMC3, PSMC4, PSMC5, PSMC6, PSMD1,
PSMD11, PSMD12, PSMD13, PSMD2, PSMD3, PSME3, PSPC1, PSTPIP2, PTBP1, PTBP2, PTBP3, PTCD3, PTRH2, PUF60, PUM1, PUM2, PUM3, PURA, PUS1, PWP1, PYCR3, PYGL, PYM1, QARS, RAB11FIP5,
RAB3GAP2, RACGAP1, RAD18, RAD21, RAD50, RAE1, RALY, RAMAC, RANBP2, RANBP6, RANBP9, RANGAP1, RARS1, RAVER1, RB1CC1, RBBP4, RBBP5, RBBP7, RBM10, RBM14, RBM15, RBM17, RBM19, RBM22, RBM26,
RBM28, RBM3, RBM34, RBM39, RBM4, RBM42, RBM45, RBM4B, RBM7, RBM8A, RBMX, RBMXL2, RCBTB1, RCN2, RCOR1, RFC1, RFC2, RFC3, RFC4, RFC5, RFX1, RFX5, RIF1, RING1, RIOK1,
RIOX1, RNF111, RNF130, RNF17, RNF2, RNF32-DT, RNMT, RNPS1, RO60, ROCK2, RPF2, RPL10, RPL10A, RPL10L, RPL11, RPL12, RPL13, RPL13A, RPL14, RPL15, RPL17, RPL18, RPL18A, RPL19, RPL21,
RPL22, RPL23, RPL23A, RPL24, RPL26, RPL26L1, RPL27, RPL27A, RPL28, RPL3, RPL30, RPL31, RPL32, RPL34, RPL35, RPL35A, RPL36, RPL37A, RPL38, RPL4, RPL5, RPL6, RPL7, RPL7A, RPL7L1,
RPL8, RPLP0, RPLP1, RPLP2, RPN1, RPS10, RPS11, RPS12, RPS13, RPS14, RPS15, RPS15A, RPS16, RPS17, RPS18, RPS19, RPS2, RPS20, RPS23, RPS24, RPS25, RPS26, RPS27, RPS28, RPS29,
RPS3, RPS3A, RPS4X, RPS4Y1, RPS5, RPS6, RPS6KA4, RPS6KB2, RPS7, RPS8, RPS9, RPSA, RPTN, RPUSD2, RRP1, RRP12, RRP1B, RRS1, RSL1D1, RSRC1, RTCA, RTCB, RTRAF, RUVBL1, RUVBL2,
RXRB, RYBP, S100A9, SAAL1, SAP18, SAP30BP, SART1, SCAF1, SCAF8, SCRIB, SCYL2, SDAD1, SDC2, SDHA, SDHB, SEC23A, SEC23B, SEC24A, SEC24B, SEC24C, SEC31B, SEH1L, SENP3, SEPTIN7, SEPTIN9,
SERBP1, SERPINB3, SERPINH1, SETX, SF3A1, SF3A2, SF3A3, SF3B1, SF3B2, SF3B3, SF3B4, SF3B5, SFI1, SFPQ, SGPL1, SHC1, SHOC2, SHROOM3, SIN3A, SLC1A3, SLC25A3, SLC25A5, SLC25A6, SLC27A2, SLC3A2,
SLIRP, SLK, SLTM, SMARCA2, SMARCA4, SMARCA5, SMARCAD1, SMARCB1, SMARCC1, SMARCC2, SMARCD1, SMARCE1, SMC1A, SMC2, SMC3, SMC4, SMCHD1, SMN2, SNAPC4, SND1, SNRNP200, SNRNP27, SNRNP40, SNRNP70, SNRPA,
SNRPA1, SNRPB, SNRPB2, SNRPC, SNRPD1, SNRPD2, SNRPD3, SNRPE, SNRPF, SNRPG, SNU13, SNUPN, SNW1, SNX12, SNX2, SON, SOX15, SPATS2L, SPEN, SPTAN1, SPTBN1, SQSTM1, SREK1, SRP14, SRP19,
SRP54, SRP68, SRP72, SRP9, SRPRA, SRPRB, SRRM1, SRRM2, SRSF1, SRSF10, SRSF11, SRSF12, SRSF2, SRSF3, SRSF4, SRSF5, SRSF6, SRSF7, SRSF8, SRSF9, SSB, SSBP1, SSR4, SSUH2, STAB1,
STAG1, STAG2, STAT3, STAU1, STBD1, STIP1, STK24, STRAP, STRBP, SUGT1, SUMO1, SUPT16H, SUPV3L1, SUZ12, SYF2, SYMPK, SYNCRIP, SYNE1, TADA2A, TAF12, TAF15, TAF5L, TAF9, TANC2, TAOK1,
TARDBP, TARS2, TBC1D15, TBC1D2B, TBL1XR1, TCOF1, TCP1, TECR, TEFM, TEX10, TFAM, TFB2M, TFG, TFIP11, TFPI, TGM1, TGM3, THAP1, THBS1, THOC1, THOC2, THOC6, THRAP3, TIA1, TIAL1,
TIMM50, TJP1, TLN1, TLN2, TMC1, TMEM109, TMEM160, TMEM214, TMOD3, TMPO, TNFAIP2, TNPO1, TNRC6B, TOP1, TOX4, TPI1, TPR, TPX2, TRA2A, TRA2B, TRAP1, TRIM21, TRIM28, TRIM45, TRIM56,
TRIP12, TRIP13, TRMT112, TRMT1L, TRMT2A, TRMT6, TRMT61A, TRRAP, TRUB1, TSG101, TSLIG2, TSLIG3A, TSLIG3B, TSLIG3C, TSR1, TSR2, TSSC4, TTBK2, TTC27, TTK, TUBA1B, TUBA1C, TUBA3E, TUBA4A, TUBB,
TUBB1, TUBB2A, TUBB3, TUBB4B, TUBG1, TUBGCP2, TUBGCP3, TUBGCP4, TUFM, TUT4, TWF1, TXN, U2AF1, U2AF2, U2SURP, UBA5, UBA52, UBC, UBE2M, UBE2N, UBE2Q1, UBE2S, UBL4A, UBN1, UCHL5,
UFL1, UMPS, UNC45A, UNC80, UPF1, UPF2, USB1, USO1, USP10, USP24, USP39, USP42, USP48, USP7, UTP14A, UTP23, UTP3, VASP, VIM, VPS33A, VPS33B, VPS36, VPS51, VRK1, VSIG8,
WAPL, WBP2, WDFY3, WDR18, WDR33, WDR5, WDR62, WDR77, WDR82, WIZ, WRNIP1, XAB2, XPO5, XPO6, XRCC5, XRCC6, XRN2, YAE1, YAF2, YBX1, YBX3, YEATS4, YLPM1, YTHDC1, YTHDC2,
YTHDF2, YWHAE, YWHAQ, YWHAZ, YY1, ZBTB7C, ZC3H11A, ZC3H13, ZC3H14, ZC3H15, ZC3H18, ZC3H4, ZC3HAV1, ZC3HAV1L, ZC3HC1, ZCCHC3, ZCRB1, ZFP91, ZFR, ZNF326, ZNF510, ZNF638, ZNF687, ZNF787, ZNHIT2,
ZSCAN1
